KEA 2015
Organism: Homo sapiens
Source: Enrichr
Each entry lists substrates of a kinase.

## RYK
Genes: RYK

## STK10
Genes: STK10, PLK1, RDX, MSN, ADRB2, EZR

## PIK3CG
Genes: TPM2, PIK3C2G, PIK3CG

## FLT1
Genes: FLT1

## MAP3K13
Genes: IKBKB, MAP2K1

## ACVRL1
Genes: ENG

## STK39
Genes: SLC12A3, STK39, SLC12A2

## NEK6
Genes: DDR1, RBL2, CDK7, NUP98, RPS6KB1, GRIN1, SGK1

## MST4
Genes: PDCD10, EZR

## ULK1
Genes: BECN1

## DDR1
Genes: BEND5

## NEK7
Genes: NEK9

## TNK1
Genes: SFN

## RIPK4
Genes: PRKCD, PRKCB

## GUCY2C
Genes: PDZK1

## CDK19
Genes: PAK1, EIF3F

## CDKL5
Genes: CDKL5

## PLK4
Genes: PLK4, HAND1, CPAP

## UHMK1
Genes: CDKN1B, STMN1, PAM, MBP, PIMREG, SF1, SYN1

## MAST3
Genes: PTEN

## OXSR1
Genes: SLC12A3, PAK1, SLC12A1, SLC12A2

## RPS6KB2
Genes: EEF2K, KRT18, RPS6, LMNB1, RICTOR, HSPB1

## GSG2
Genes: H3C1

## SRMS
Genes: SRMS

## FES
Genes: BCR, NSF, FES, HCLS1, PECAM1, FYN

## PDK4
Genes: PDHA2, PDHA1

## SIK1
Genes: SREBF1, IRS1, CRTC2

## SNRK
Genes: HSPA1A

## TESK1
Genes: TESK1, DSTN, CFL1

## PIM3
Genes: BAD

## KSR1
Genes: MAP2K1, MAPK1, YWHAZ, EPHB2, MARK3, RAF1

## CAMKK1
Genes: BRSK1, CAMK1D, AKT1, CAMK4, CAMK1, PASK, PRKAA1

## MYLK2
Genes: MYL7

## MYLK3
Genes: MYL9

## ERBB3
Genes: ANXA1, HNRNPH1, PKIA, TWF1, ZNF24

## WNK2
Genes: WNK2

## MAP3K14
Genes: IKBKB, NFKBIA, ACTR2, CHUK, NFKB2

## MYO3A
Genes: MYO3A

## PDK3
Genes: PDHA2, PDHA1

## STRADA
Genes: CAB39

